# Progeroid facial appearance

Organism: Homo sapiens
Source: Human Phenotype Ontology gene annotations

A degree of wrinkling of the facial skin that is more than expected for the age of the individual, leading to a prematurely aged appearance.

Genes with this phenotype in their diseases (30):
- ERCC6 (ERCC excision repair 6, chromatin remodeling factor): Cockayne syndrome type 2 (OMIM:133540); Cockayne syndrome type 1 (ORPHA:90321, frequent); Cockayne syndrome type 2 (ORPHA:90322, frequent)
- ERCC8 (ERCC excision repair 8, CSA ubiquitin ligase complex subunit): Cockayne syndrome type 1 (ORPHA:90321, frequent); Cockayne syndrome type 2 (ORPHA:90322, frequent); Cockayne syndrome type 1 (OMIM:216400)
- CAV1 (caveolin 1): partial lipodystrophy, congenital cataracts, and neurodegeneration syndrome (OMIM:606721, 1/2)
- WRN (WRN RecQ like helicase): Werner syndrome (OMIM:277700, 2/2)
- ERCC1 (ERCC excision repair 1, endonuclease non-catalytic subunit): Cockayne syndrome type 2 (ORPHA:90322, frequent)
- COG4 (component of oligomeric golgi complex 4): microcephalic osteodysplastic dysplasia, Saul-Wilson type (OMIM:618150, 8/14)
- LMNA (lamin A/C): Autosomal semi-dominant severe lipodystrophic laminopathy (ORPHA:280365, very frequent); familial partial lipodystrophy, Dunnigan type (OMIM:151660, 2/9); Atypical Werner syndrome (ORPHA:79474, very frequent); 1 more
- MTX2 (metaxin 2): mandibuloacral dysplasia progeroid syndrome (OMIM:619127, 2/7)
- STUB1 (STIP1 homology and U-box containing protein 1): Autosomal recessive cerebellar ataxia due to STUB1 deficiency (ORPHA:412057, frequent)
- ERCC4 (ERCC excision repair 4, endonuclease catalytic subunit): Cockayne syndrome type 1 (ORPHA:90321, frequent)
- FBN1 (fibrillin 1): progeroid and marfanoid aspect-lipodystrophy syndrome (OMIM:616914, 1/1)
- ERCC3 (ERCC excision repair 3, TFIIH core complex helicase subunit): xeroderma pigmentosum group B (OMIM:610651)
- ELN (elastin): cutis laxa, autosomal dominant 1 (OMIM:123700)
- RNF113A (ring finger protein 113A): trichothiodystrophy 5, nonphotosensitive (OMIM:300953, 2/2)
- PCNA (proliferating cell nuclear antigen): ataxia-telangiectasia-like disorder 2 (OMIM:615919, 1/2)
- POLR3A (RNA polymerase III subunit A): Wiedemann-Rautenstrauch syndrome (ORPHA:3455, very frequent)
- ATP6V0A2 (ATPase H+ transporting V0 subunit a2): wrinkly skin syndrome (OMIM:278250, 1/1)
- BANF1 (barrier to autointegration nuclear assembly factor 1): Nestor-Guillermo progeria syndrome (OMIM:614008, 3/4)
- GJB2 (gap junction protein beta 2): KID syndrome (ORPHA:477, frequent)
- B4GALT7 (beta-1,4-galactosyltransferase 7): B4GALT7-related spondylodysplastic Ehlers-Danlos syndrome (ORPHA:75496, very frequent)
- ZMPSTE24 (zinc metallopeptidase STE24): mandibuloacral dysplasia with type B lipodystrophy (OMIM:608612, 1/1); Mandibuloacral dysplasia with type B lipodystrophy (ORPHA:90154, frequent)
- EXOSC2 (exosome component 2): retinitis pigmentosa-hearing loss-premature aging-short stature-facial dysmorphism syndrome (OMIM:617763, 1/3)
- RECQL (RecQ like helicase): RECON progeroid syndrome (OMIM:620370, 3/3)
- GJB6 (gap junction protein beta 6): KID syndrome (ORPHA:477, frequent)
- SLC2A10 (solute carrier family 2 member 10): arterial tortuosity syndrome (OMIM:208050, 7/14)
- KCNJ6 (potassium inwardly rectifying channel subfamily J member 6): Keppen-Lubinsky syndrome (ORPHA:435628, obligate); Keppen-Lubinsky syndrome (OMIM:614098)
- LTBP4 (latent transforming growth factor beta binding protein 4): cutis laxa with severe pulmonary, gastrointestinal and urinary anomalies (OMIM:613177, 1/4)
- LMNB2 (lamin B2): Acquired partial lipodystrophy (ORPHA:79087, frequent)
- GORAB (golgin, RAB6 interacting): geroderma osteodysplasticum (OMIM:231070)
- PSMB8 (proteasome 20S subunit beta 8): proteasome-associated autoinflammatory syndrome 1 (OMIM:256040, 1/12)

Identifier: HP:0005328
Synonyms: Aged facial appearance; Premature aged appearance; Prematurely aged face; Prematurely aged facial appearance; Wizened face
Parent terms: is a Prematurely aged appearance
